Organism: Macaca mulatta
Source: Gene Ontology annotations
Aspect: molecular function
Evidence codes: IEA electronic annotation

Genes annotated directly (1):
- PGP (phosphoglycolate phosphatase): enables, IEA

GO term: sn-glycerol 1-phosphatase activity
Catalysis of the reaction: H2O + sn-glycerol 1-phosphate = glycerol + phosphate.
Identifier: GO:0000121
Parent terms: is a phosphatase activity
